GO term: growth hormone secretagogue receptor activity
Species: Gallus gallus
Database: Gene Ontology annotations
Description: Combining with ghrelin to initiate a change in cell activity.
Identifier: GO:0001616
Synonyms: ghrelin receptor activity
Parent terms: is a G protein-coupled receptor activity
Aspect: molecular function
Evidence codes: IBA biological aspect of ancestor; IEA electronic annotation

Genes annotated directly (1):
- GHSR (growth hormone secretagogue receptor): enables, IBA; IEA
